Neuropathy hereditary motor and sensory Russe type
Homo sapiens, Enrichr library Rare Diseases AutoRIF ARCHS4 Predictions

Set type: genes associated with a disease
Resource: https://amp.pharm.mssm.edu/geneshot/

Genes (200):
AARS1, ABL1, ABLIM3, ACTN1, ACTN4, ADAM15, AHNAK2, AKT1S1, ALDOA, ANKRD52, AP1S1, AP2M1, APP, ARF1, ATAD3A, ATG9A, ATP1A1, BAG6, BCL2L1, BCL2L2, BLTP2, BSG, C19orf33, C1orf116, CALR,
CANT1, CAPN1, CAPNS1, CD151, CDC37, CDC42BPB, CENPB, CFL1, CIZ1, CLPTM1, CLTB, CLUH, CNOT12, COL17A1, COPG1, CORO1B, CRTAP, CTSA, CWH43, CYC1, DDIT4, DDX54, DNAJC5, DNM2, DPP7,
DRAP1, DVL1, EIF2AK1, EIF3B, EIF4G1, EIF4H, ENDOD1, ESRRA, FGFBP1, FKBP1A, FLII, FLNB, FOSL1, GALNT2, GANAB, GAS2L1, GCN1, GIPC1, GJB3, GJB5, GNB2, GPR137, GRINA, HDGF, HDLBP,
HGS, HM13, HSF1, HYOU1, IFRD2, INF2, IRAK1, ITGA3, ITPR3, IVL, JUP, KCTD11, KDM5C, KLC2, KLF16, KLK2, KRT14, KRT16, KRT17, KRT5, KRT6A, LMNA, LONP1, LRRC59, MAF1,
MAP4, MARK2, MFN2, MGAT4B, MINK1, MOGS, MPRIP, MYBBP1A, MYO1C, NACC1, NECTIN1, NELFB, NFE2L1, NIBAN2, NOC2L, NUCB1, NUMA1, OAZ1, OGDH, P4HB, PCNX3, PDIA4, PES1, PFKP, PHLDA2,
PIEZO1, PKM, PKP1, PKP3, PLCB3, PLXNB3, PNPLA6, PPP1R14B, PRKCSH, PRNP, PRRC2A, PSMD3, PTBP1, PTPA, PTTG1IP, PYCR2, PYGB, RAB11FIP5, RAB1B, RAB35, RANGAP1, RAVER1, RHOC, RNH1, RP11-343C2.11,
RPS6KA4, RPTOR, S100A16, SACK1G, SART1, SBSN, SCAF1, SCYL1, SDC1, SDF4, SEC16A, SEC24C, SEC61A1, SERPINB5, SFN, SLC10A3, SLC27A4, SLC39A7, SLC4A2, SLCO4A1, SMG5, SMOX, SND1, SPTBN2, STIP1,
STRN4, SUPT6H, SURF4, SZRD1, TAGLN2, TAOK2, TBC1D9B, TMBIM1, TMED9, TMEM250, TMEM63B, TNFRSF12A, TOLLIP, TPD52L2, TRAF7, U2AF2, UBL4A, UPF1, USP5, VARS1, WBP2, WDR1, XK, ZDHHC5, ZNF185
